# NONHSAG004516

Organism: Homo sapiens
Source: miEAA, NPInter mature

microRNAs (9):
hsa-miR-106a-3p, hsa-miR-106b-3p, hsa-miR-1197, hsa-miR-20b-3p, hsa-miR-3129-5p, hsa-miR-371a-3p, hsa-miR-519d-3p, hsa-miR-526b-3p, hsa-miR-93-3p
